Organism: Homo sapiens
Source: Harmonizome dataset GO Biological Process Annotations 2025
Set type: biological process
Association: gene-biological process associations from curated gene annotations
Measurement: association by literature curation

Genes (10):
B3GALT6, B4GALT7, CHIA, CHST9, CLN6, GAL3ST3, HEXA, HEXB, XYLT1, XYLT2

Gene list: aminoglycan metabolic process
The chemical reactions and pathways involving aminoglycans, any polymer containing amino groups that consists of more than about 10 monosaccharide residues joined to each other by glycosidic linkages. (Gene Ontology, GO_0006022)
Link: http://amigo.geneontology.org/amigo/term/GO:0006022
